Organism: Homo sapiens
Source: Harmonizome
curated annotations of genes with biological processes

## regulation of Golgi lumen acidification
Genes: SLC9A7, SLC9A8

## regulation of non-motile cilium assembly
Any process that modulates the frequency, rate or extent of nonmotile primary cilium assembly. (Gene Ontology, GO_1902855)
Genes: APEX1, CEP135, MAP4, SEPTIN7, SEPTIN9, WRAP73

## flavin-containing compound metabolic process
The chemical reactions and pathways involving a flavin, any derivative of the dimethylisoalloxazine (7,8-dimethylbenzo[g]pteridine-2,4(3H,10H)-dione) skeleton, with a substituent on the 10 position. (Gene Ontology, GO_0042726)
Genes: FLAD1, RFK, SLC52A1, SLC52A2, SLC52A3

## hypoxanthine catabolic process
Genes: SORD

## negative regulation of epithelium regeneration
Genes: DUSP10

## hindbrain tangential cell migration
The migration of a cell in the hindbrain in which cells move orthogonal to the direction of radial migration. (Gene Ontology, GO_0021934)
Genes: PHOX2B, TTBK2

## Rab protein signal transduction
A series of molecular signals within the cell that are mediated by a member of the Rab family of proteins switching to a GTP-bound active state. (Gene Ontology, GO_0032482)
Genes: GDI1

## pyridoxal phosphate catabolic process
The chemical reactions and pathways resulting in the breakdown of pyridoxal phosphate, pyridoxal phosphorylated at the hydroxymethyl group of C-5, the active form of vitamin B6. (Gene Ontology, GO_0032361)
Genes: PDXP

## dAMP catabolic process
Genes: NT5C1A, PNP

## cellular response to sucrose stimulus
Any process that results in a change in state or activity of a cell (in terms of movement, secretion, enzyme production, gene expression, etc.) as a result of a sucrose stimulus. (Gene Ontology, GO_0071329)
Genes: CALCRL

## embryonic body morphogenesis
The process in which the anatomical structures of the embryonic soma are generated and organized. (Gene Ontology, GO_0010172)
Genes: FUZ, GREM2, IFT122, ZNF281

## abducens nerve morphogenesis
Genes: HOXA1, MAFB

## regulation of peroxisome size
Any process that modulates the volume of a peroxisome, a small, membrane-bounded organelle that uses dioxygen (O2) to oxidize organic molecules. (Gene Ontology, GO_0044375)
Genes: PEX11A, PEX11B, PEX11G

## ureter epithelial cell differentiation
The process in which a relatively unspecialized cell acquires specialized features of an epithelial cell in the urothelium. The urothelium is the epithelial tube of the ureter. (Gene Ontology, GO_0072192)
Genes: BMP4

## glycine import across plasma membrane
Genes: SLC6A2, SLC6A20, SLC6A9

## regulation of interleukin-1-mediated signaling pathway
Any process that modulates the frequency, rate or extent of interleukin-1-mediated signaling pathway. (Gene Ontology, GO_2000659)
Genes: IGF2BP1, IL1RN, IL6, OTUD4, VRK2, ZNF675

## bone regeneration
The regrowth of bone following its loss or destruction. (Gene Ontology, GO_1990523)
Genes: CCN3, FZD9

## lymphatic endothelial cell migration
Genes: LGALS8

## optic vesicle morphogenesis
The developmental process pertaining to the formation and shaping of the optic vesicle. This process begins with the specific processes that contribute to the appearance of the vesicle and ends when the vesicle has evaginated. The optic vesicle is the evagination of neurectoderm that precedes formation of the optic cup. (Gene Ontology, GO_0003404)
Genes: SIX3, TFAP2A

## serotonin metabolic process
The chemical reactions and pathways involving serotonin (5-hydroxytryptamine), a monoamine neurotransmitter occurring in the peripheral and central nervous systems, also having hormonal properties. (Gene Ontology, GO_0042428)
Genes: ATP7A, DDC, HTR1A, RNF180, TPH1

## male meiosis chromosome separation
The process in which paired chromosomes are physically detached from each other during male meiosis. (Gene Ontology, GO_0051308)
Genes: M1AP

## cellular response to methylglyoxal
Genes: PARK7

## negative regulation of dopamine secretion
Any process that stops, prevents, or reduces the frequency, rate or extent of the regulated release of dopamine. (Gene Ontology, GO_0033602)
Genes: SYT11

## negative regulation of protein polyubiquitination
Any process that stops, prevents or reduces the frequency, rate or extent of protein polyubiquitination. (Gene Ontology, GO_1902915)
Genes: CEP63, GPS2, PARP10, PLAA, PPIA, TRIM44

## ethanolamine transport
Genes: SLC44A1, SLC44A2

## primary heart field specification
The process that results in the delineation of a specific region of the lateral mesoderm into the area which will form the primary beating heart tube. In mammals the primary heart field gives rise to the left ventricle. (Gene Ontology, GO_0003138)
Genes: MEF2C

## phosphoanandamide dephosphorylation
The process of removing one or more phosphate groups from a phosphorylated anandamide. (Gene Ontology, GO_0035644)
Genes: PTPN22

## negative regulation of mast cell proliferation
Any process that stops, prevents or reduces the rate or extent of mast cell proliferation. (Gene Ontology, GO_0070667)
Genes: ENPP3, LYN

## 3-keto-sphinganine metabolic process
The chemical reactions and pathways involving 3-keto-sphinganine, a derivative of sphinganine with a ketone group at C3. It is an intermediate in the synthesis of sphingosine. (Gene Ontology, GO_0006666)
Genes: KDSR

## B-1 B cell differentiation
The process in which a hemopoietic stem cell acquires the specialized features of a B-1 B cell. B-1 B cells are a distinct subset of B cells characterized as being CD5 positive, found predominantly in the peritoneum, pleural cavities, and spleen, and enriched for self-reactivity. (Gene Ontology, GO_0001923)
Genes: SLAMF8


Collection: GO Biological Process Annotations 2023
